# positive regulation of synapse maturation

Organism: Macaca mulatta
Source: Gene Ontology annotations
Aspect: biological process
Evidence codes: IEA electronic annotation

Any process that increases the extent of synapse maturation, the process that organizes a synapse so that it attains its fully functional state.

Genes annotated directly: involved in, IEA (6):
- ANAPC2 (anaphase promoting complex subunit 2)
- CDC20 (cell division cycle 20)
- DAB2IP (DAB2 interacting protein)
- NEURL1 (neuralized E3 ubiquitin protein ligase 1)
- NEUROD2 (neuronal differentiation 2)
- RELN (reelin)

Identifier: GO:0090129
Parent terms: is a positive regulation of developmental process; is a positive regulation of cellular component organization; is a regulation of synapse maturation
Regulates: positively regulates synapse maturation
